Set: NCI-H1755
Species: Homo sapiens
Database: Harmonizome dataset COSMIC Cell Line Gene Mutation Profiles
Description: disease: adenocarcinoma; non-small cell lung cancer (lung primary) (Cell Line Ontology, CLO_0008016)
Set type: cell line
Association: gene-cell line associations by mutation of gene in cell line
Measurement: gene mutation by data aggregation

Genes (412):
ABCA10 ABCG1 ACAD11 ADAMTSL2 ADCY8 ADCY9 ADGRG1 ADGRL2 AFF2 AGGF1 AHNAK AKAP9 ALDH3A2 ALK ALPG ALPK2 AMER1 ANKRD24 ANKRD30B ANO4 ANO5 ANO7 ANXA4 AP3M1 AP4S1
APOL5 ARAP2 ARHGEF38 ASB3 ATF3 ATG7 ATP6V0A4 ATP8B2 BCAS2 BCOR BDP1 BIRC6 BNC2 BRAF BRD3 C1QTNF1 CACNA1E CACNA2D1 CALB2 CAMTA1 CAPN6 CARD6 CASKIN2 CCDC136 CCDC14
CCDC163 CCL24 CCR3 CDC27 CDH23 CENPU CETN3 CHAF1B CHAT CHST3 CHST6 CHTF18 CLDN25 CLK1 CMKLR2 COL23A1 COL5A1 CORO1A CPVL CROCC CSDE1 CSMD3 CTNNA3 CTSE CUL5
CWC25 CXCR4 CYP3A7 DBR1 DCAF4L2 DCDC1 DCHS1 DCN DDB1 DISP3 DLGAP2 DNAH5 DNAH8 DPP6 DPY19L2 DRC7 DUOXA1 DUSP22 EDDM3A EEF1A1 ELOA2 EPHB1 EPPK1 ETFB EXPH5
F5 FAM120C FAM186B FAM90A1 FANCE FAS FAT2 FBN1 FBXL7 FBXO40 FCRL1 FGD5 FGGY FLNC FLT4 FNDC1 GAB1 GABRG2 GBA1LP GINS1 GLDC GLG1 GLI4 GOLGA8IP GPC4
GPR174 GPR31 GPR50 GRIN3A GUCY2F HDAC4 HERC2 HLA-C HLA-DQB1 HLA-G HS6ST2 HSP90B1 HSPA6 HTR3C IFI16 IGDCC4 INO80C INTS6L IPO8 IQGAP3 IRAG1 ITM2C JMJD1C KAT6B KBTBD2
KCNC1 KCNH5 KCNMA1 KEAP1 KHDC4 KIAA1210 KIF13A KIR2DL3 KLF11 KLHL6 KLRG2 KNL1 KRT39 LAMA3 LAMB1 LARGE1 LATS2 LCT LGALS8 LHX6 LILRB1 LRBA LRIT2 LRP2 LRRC7
LRRK1 LTBP1 LTN1 MAGEA3 MAP2 MAP2K2 MAPK8IP2 MARK1 MBD5 MBOAT1 MCC MCM6 MCTP2 MED12L MEMO1 MIGA1 MKI67 MKNK1 MOB1B MRPS26 MSH2 MUC17 MUC19 MUC5AC MUC5B
MUC6 MVP MYCBPAP MYH7 NAP1L4 NAT8 NBEAL1 NBPF10 NEK4 NEMP1 NEXMIF NIPAL2 NLRC4 NOTCH1 NRXN3 NUP210 OBSCN OBSL1 OPHN1 OR11G2 OR1C1 OR1S2 OR2A4 OR2T3 OR4B1
OR52I1 OR5L1 OR5P2 OR8U1 OVCH1 PABPC4L PATJ PCDHGB2 PDE1C PDE5A PDE6A PDYN PEG3 PIGU PIGV PKNOX2 PLCB1 PLCL1 PLK1 PLP1 PLXNA4 PMPCB POGLUT1 POLD1 POM121L12
PPP1R26 PPP2R2B PPP4R4 PRCP PRDM7 PRICKLE3 PRKCG PRKCH PRMT1 PRR23B PRRC2C PTGDR PTGER3 PTGES2 PTPN14 PTPRD PTPRN2 QPCT R3HDM2 RAB6C RACK1 RAI1 RARS1 RASGRF2 RBMX2
RELN RERE RGPD1 RGPD3 RGS22 RHPN2 RIC3 RIMBP3 RIMS1 RIPK3 RNF6 RP1 RP1L1 RP2 RPGR RPGRIP1L RPS6KC1 RXFP3 RYR1 RYR3 SAMHD1 SATL1 SBF1 SCAND3 SCNN1D
SH3TC1 SIL1 SLC12A5 SLC12A6 SLC13A4 SLC16A10 SLC39A14 SLC44A1 SLC45A1 SLC71A3P SLC7A11 SLITRK1 SMARCA1 SMARCAL1 SMC1B SNAI2 SNUPN SOCS6 SORCS2 SPATA31A6 SRGAP1 SRPK3 SRPX SSBP2 SSTR2
STARD10 STBD1 STK11 STRA6 STX12 SYNE2 SYT9 SYTL4 TACC1 TBC1D8B TCHH TDH TDRD5 TDRD7 TENT4B TEX9 TFPI2 THAP6 THBS2 THOC6 TMC1 TMED2 TMED7 TMEM202 TMEM270
TMEM70 TMUB2 TOPORS TOR1B TP53 TPP2 TRARG1 TRIM2 TRIM29 TRIM42 TRIM43 TRIM49C TRIM64C TRMT13 TRPV6 TSHZ3 TSPAN4 TSPEAR TTC7A TTN TUBB3 TUBB7P TUBB8 UBA1 UBE2W
UGT1A9 UNC79 UNC80 USH2A USO1 USP42 USP53 VAT1L VCF2 VPS16 WNK1 WWP2 YES1 YTHDC2 ZBTB47 ZDHHC9 ZFHX4 ZIM2 ZNF135 ZNF182 ZNF221 ZNF264 ZNF397 ZNF420 ZNF474
ZNF487 ZNF496 ZNF536 ZNF585B ZNF609 ZNF679 ZNF683 ZNF695 ZNF835 ZNHIT1 ZXDC ZZZ3
